Rubella virus RNA-directed RNA
Homo sapiens, Enrichr library Virus-Host PPI P-HIPSTer 2020

Set type: human proteins that interact, or are predicted to interact, with a virus or viral protein
Resource: http://phipster.org/

Genes (28):
- YWHAE (tyrosine 3-monooxygenase/tryptophan 5-monooxygenase activation protein epsilon)
- RB1 (RB transcriptional corepressor 1)
- PSMD4 (proteasome 26S subunit ubiquitin receptor, non-ATPase 4)
- BAG3 (BAG cochaperone 3)
- STAT3 (signal transducer and activator of transcription 3)
- ELAVL1 (ELAV like RNA binding protein 1)
- NPM1 (nucleophosmin 1)
- GRB2 (growth factor receptor bound protein 2)
- APP (amyloid beta precursor protein)
- TP53 (tumor protein p53)
- YWHAZ (tyrosine 3-monooxygenase/tryptophan 5-monooxygenase activation protein zeta)
- RBL2 (RB transcriptional corepressor like 2)
- RBL1 (RB transcriptional corepressor like 1)
- SFN (stratifin)
- EP300 (EP300 lysine acetyltransferase)
- FN1 (fibronectin 1)
- TAP2 (transporter 2, ATP binding cassette subfamily B member)
- YWHAG (tyrosine 3-monooxygenase/tryptophan 5-monooxygenase activation protein gamma)
- SRC (SRC proto-oncogene, non-receptor tyrosine kinase)
- STAT1 (signal transducer and activator of transcription 1)
- NDUFA9 (NADH:ubiquinone oxidoreductase subunit A9)
- YWHAH (tyrosine 3-monooxygenase/tryptophan 5-monooxygenase activation protein eta)
- BRCA1 (BRCA1 DNA repair associated)
- YWHAB (tyrosine 3-monooxygenase/tryptophan 5-monooxygenase activation protein beta)
- ATM (ATM serine/threonine kinase)
- SIRT1 (sirtuin 1)
- PFAS (phosphoribosylformylglycinamidine synthase)
- YWHAQ (tyrosine 3-monooxygenase/tryptophan 5-monooxygenase activation protein theta)
